Phenotype: protein/peptide accumulation: increased (L-methionine)
Species: Saccharomyces cerevisiae S288C
Database: Saccharomyces Genome Database phenotype annotations
Parent terms: is a protein/peptide accumulation: increased

Genes whose perturbation gives this phenotype (1):
- CYS4 (cystathionine beta-synthase CYS4): null, classical genetics PMID:16497670
